Organism: Drosophila melanogaster
Source: Alliance of Genome Resources disease annotations
Evidence codes: IEA electronic annotation

Associated genes (1):
- UQCR-Q (Ubiquinol-cytochrome c reductase ubiquinone-binding protein): implicated via orthology, IEA based on UQCRQ (Hsa)

Disease: mitochondrial complex III deficiency nuclear type 4
A mitochondrial complex III deficiency that has material basis in homozygous mutation in the UQCRQ gene on chromosome 5q31.
Identifier: DOID:0080113
Synonyms: MC3DN4; UQCRQ-RELATED CONDITION
Parent terms: is a mitochondrial complex III deficiency
